# regulation of pH

Organism: Danio rerio
Source: Gene Ontology annotations
Aspect: biological process
Evidence codes: IEA electronic annotation; IMP mutant phenotype

Any process involved in the maintenance of an internal equilibrium of hydrogen ions, thereby modulating the internal pH, within an organism or cell.

Genes annotated directly (1):
- ca2 (carbonic anhydrase 2): acts upstream of or within, IMP PMID:18322140

Genes annotated directly: involved in, IEA (4):
slc9a2 slc9a7 slc9a1a slc9a6a

Further genes annotated to more specific terms (21):
- atp6v0d1 (ATPase H+ transporting V0 subunit d1)
- slc4a3 (solute carrier family 4 member 3)
- cln6a (CLN6 transmembrane ER protein a)
- slc4a2a (solute carrier family 4 member 2a)
- atp6v0a1a (ATPase H+ transporting V0 subunit a1a)
- tmem175 (transmembrane protein 175)
- atp6ap1lb (ATPase H+ transporting accessory protein 1 like b)
- snapin (SNAP associated protein)
- ca15b (carbonic anhydrase 15b)
- slc4a7 (solute carrier family 4 member 7)
- slc7a11 (solute carrier family 7 member 11)
- atp6v1h (ATPase H+ transporting V1 subunit H)
- tcirg1a (T cell immune regulator 1, ATPase H+ transporting V0 subunit a3a)
- atp6v0a1b (ATPase H+ transporting V0 subunit a1b)
- slc4a4b (solute carrier family 4 member 4b)
- gphra (golgi pH regulator A)
- atp6ap1a (ATPase H+ transporting accessory protein 1a)
- vma22 (vacuolar ATPase assembly factor VMA22)
- atp6v0a2a (ATPase H+ transporting V0 subunit a2a)
- si:ch73-173p19.2 (si:ch73-173p19.2)
- atp6ap1b (ATPase H+ transporting accessory protein 1b)

Identifier: GO:0006885
Synonyms: hydrogen ion homeostasis
Parent terms: is a monoatomic cation homeostasis; is a biological regulation
Child terms with annotated genes: regulation of intracellular pH (21)
